Organism: Homo sapiens
Source: Harmonizome dataset Reactome Pathways 2014
Set type: pathway

Genes (10):
CKB, CKM, CKMT1A, CKMT2, GAMT, GATM, SLC6A11, SLC6A12, SLC6A7, SLC6A8

Gene list: Creatine metabolism
The chemical reactions and pathways involving creatine (N-(aminoiminomethyl)-N-methylglycine), a compound synthesized from the amino acids arginine, glycine, and methionine that occurs in muscle. (Gene Ontology, GO_0006600)
Link: http://www.reactome.org/PathwayBrowser/#/R-HSA-71288
